# palate epithelium

Organism: Mus musculus
Source: Alliance of Genome Resources curated wild-type expression
Aspect: anatomical structure

Genes expressed here (35):
- Nr3c1 (nuclear receptor subfamily 3, group C, member 1): (TS24, immunohistochemistry) PMID:8274408
- Tpbg (trophoblast glycoprotein): (TS24, immunohistochemistry) PMID:15977177
- Runx3 (runt related transcription factor 3): (TS24, RNA in situ) PMID:16761282
- Bcl11b (B cell leukemia/lymphoma 11B): (TS24, immunohistochemistry) PMID:25511173
- Anp32b (acidic nuclear phosphoprotein 32 family member B): (TS24, immunohistochemistry) PMID:14703996; (TS25, immunohistochemistry) PMID:14703996
- Bmp5 (bone morphogenetic protein 5): (TS24, RNA in situ) PMID:10716617
- Efna1 (ephrin A1): (TS24, RNA in situ) PMID:26941654
- Adamtsl5 (ADAMTS-like 5): (TS24, immunohistochemistry) PMID:23010571
- Efna2 (ephrin A2): (TS24, RNA in situ) PMID:26941654
- Tnc (tenascin C): (TS26, immunohistochemistry) PMID:9482226
- Efnb2 (ephrin B2): (TS24, RNA in situ) PMID:26941654
- Tgfb1 (transforming growth factor, beta 1): (TS25, immunohistochemistry) PMID:1955457
- Cdh1 (cadherin 1): (TS24, immunohistochemistry) PMID:18192284; (TS24, immunohistochemistry) PMID:32253237
- Mapk3 (mitogen-activated protein kinase 3): (TS24, immunohistochemistry) PMID:18203667
- Epha4 (Eph receptor A4): (TS24, RNA in situ) PMID:26941654
- Runx1 (runt related transcription factor 1): (TS24, RNA in situ) PMID:14516670
- Epha8 (Eph receptor A8): (TS24, RNA in situ) PMID:26941654
- Fgfr2 (fibroblast growth factor receptor 2): (TS24, RNA in situ) PMID:7655084
- Mapk1 (mitogen-activated protein kinase 1): (TS24, immunohistochemistry) PMID:18203667
- Bnc1 (basonuclin zinc finger protein 1): (TS24, immunohistochemistry) PMID:26923665
- Cyria (CYFIP related Rac1 interactor A): (TS24, immunohistochemistry) PMID:28232668
- Bmp6 (bone morphogenetic protein 6): (TS24, RNA in situ) PMID:2481605
- Epha3 (Eph receptor A3): (TS24, RNA in situ) PMID:26941654
- Sox2 (SRY (sex determining region Y)-box 2): (TS24, RNA in situ) PMID:23638914
- Krt10 (keratin 10): (TS24, immunohistochemistry) PMID:29209830; (TS27, immunohistochemistry) PMID:29209830
- Epha7 (Eph receptor A7): (TS24, RNA in situ) PMID:26941654
- Pcna (proliferating cell nuclear antigen): (TS24, immunohistochemistry) PMID:14703996; (TS25, immunohistochemistry) PMID:14703996
- Epha2 (Eph receptor A2): (TS24, RNA in situ) PMID:26941654
- Arhgap29 (Rho GTPase activating protein 29): (TS28, western) PMID:28817352
- Sbsn (suprabasin): (TS25, RNA in situ) PMID:12228223
- Lama3 (laminin, alpha 3): (TS24, immunohistochemistry) PMID:8081888
- Lgals7 (lectin, galactose binding, soluble 7): (TS24, RNA in situ) PMID:10410902
- E2f1 (E2F transcription factor 1): (TS24, immunohistochemistry) PMID:14703996
- Rad54b (RAD54 homolog B (S. cerevisiae)): (TS24, immunohistochemistry) PMID:28232668
- Fosl2 (fos-like antigen 2): (TS24, immunohistochemistry) PMID:7700631

Further genes annotated to more specific terms (10):
Gli1, Etv5, Axin2, Fgfr1, Fgfr3, Ptch2, Krt14, Hes6, Sprr1a, Etv4

Identifier: EMAPA:32810
Parent terms: is a oral region epithelium; part of secondary palate
Child terms with annotated genes: soft palate epithelium (10); hard palate epithelium (2)
